Organism: Homo sapiens
Source: DisGeNET, all sources
Class: Neoplastic Process

Score 0.3 or more (6):
EPHB2 GDNF RAB3A BCL7C ZNF668 RTBDN

Score below 0.1, mostly text-mined (22):
CDKN2A, MGMT, TP53, CD151, DKC1, FOXJ1, GSTP1, TNC, IGFBP3, MEN1, NOTCH1, PDGFA, PTEN, RELA, RET, SCT, SMARCB1, TIMP3, TSPAN4, NHERF1, CFAP276, H3P10

Disease: Anaplastic Ependymoma
UMLS: C0280788
